calcitriol
Homo sapiens, DSigDB

Evidence: approved drug, ChEMBL activity

Targets (2):
- GMNN (geminin DNA replication inhibitor): Potency 21136.0 nM
- VDR (vitamin D receptor)
